microRNA set: response to singlet oxygen (GO:0000304)
Species: Mus musculus
Database: miEAA, GO Annotations indirect mature

microRNAs (5):
mmu-miR-129-5p, mmu-miR-669c-5p, mmu-miR-3093-5p, mmu-miR-669n, mmu-miR-301b-3p
